# ASAH2

Organism: Homo sapiens
Source: miEAA, miRTarBase mature

microRNAs (30):
hsa-miR-671-5p, hsa-miR-1302, hsa-miR-374b-3p, hsa-miR-6817-3p, hsa-miR-6833-5p, hsa-miR-6873-3p, hsa-miR-377-3p, hsa-miR-6828-5p, hsa-miR-6871-5p, hsa-miR-329-3p, hsa-miR-8485, hsa-miR-3183, hsa-miR-4723-3p, hsa-miR-7110-3p, hsa-miR-6887-3p, hsa-miR-8066, hsa-miR-4524a-5p, hsa-miR-4491, hsa-miR-362-3p, hsa-miR-6079, hsa-miR-4519, hsa-miR-6800-3p, hsa-miR-6769b-3p, hsa-miR-342-3p, hsa-miR-4298,
hsa-miR-4657, hsa-miR-4524b-5p, hsa-miR-3190-3p, hsa-miR-4485-5p, hsa-miR-4274
